Set: PSG1
Species: Homo sapiens
Database: Enrichr library BioPlex 2017
Set type: proteins that physically interact with the named protein or belong to its complex
Resource: http://bioplex.hms.harvard.edu/

Genes (29):
- SDF2L1 (stromal cell derived factor 2 like 1)
- TUBB1 (tubulin beta 1 class VI)
- ACACA (acetyl-CoA carboxylase alpha)
- MEGF8 (multiple EGF like domains 8)
- LAMB2 (laminin subunit beta 2)
- PCOLCE2 (procollagen C-endopeptidase enhancer 2)
- NPC2 (NPC intracellular cholesterol transporter 2)
- IKBKB (inhibitor of nuclear factor kappa B kinase subunit beta)
- EEF1A2 (eukaryotic translation elongation factor 1 alpha 2)
- LRP12 (LDL receptor related protein 12)
- SORL1 (sortilin related receptor 1)
- TCTN1 (tectonic family member 1)
- PSG9 (pregnancy specific beta-1-glycoprotein 9)
- CELSR3 (cadherin EGF LAG seven-pass G-type receptor 3)
- NID1 (nidogen 1)
- PSG3 (pregnancy specific beta-1-glycoprotein 3)
- CHUK (component of inhibitor of nuclear factor kappa B kinase complex)
- ANKRD46 (ankyrin repeat domain 46)
- FAT3 (FAT atypical cadherin 3)
- SDF2 (stromal cell derived factor 2)
- TUBA4A (tubulin alpha 4a)
- PPT2 (palmitoyl-protein thioesterase 2)
- EIF1AX (eukaryotic translation initiation factor 1A X-linked)
- PSG8 (pregnancy specific beta-1-glycoprotein 8)
- COL14A1 (collagen type XIV alpha 1 chain)
- CPE (carboxypeptidase E)
- PSG4 (pregnancy specific beta-1-glycoprotein 4)
- KLHL25 (kelch like family member 25)
- SMG6 (SMG6 nonsense mediated mRNA decay factor)
